calcium-ion regulated exocytosis
Sus scrofa, Gene Ontology annotations

The release of intracellular molecules (e.g. hormones, matrix proteins) contained within a membrane-bounded vesicle by fusion of the vesicle with the plasma membrane of a cell, induced by a rise in cytosolic calcium-ion levels.

Identifier: GO:0017156
Synonyms: calcium ion-dependent exocytosis
Parent terms: is a regulated exocytosis
Child terms with annotated genes: calcium ion-regulated exocytosis of neurotransmitter (5); cortical granule exocytosis (1); acrosomal vesicle exocytosis (4); dense core granule exocytosis (7); calcium ion regulated lysosome exocytosis (1)
Aspect: biological process
Evidence codes: IBA biological aspect of ancestor; IEA electronic annotation

Genes annotated directly (1):
- SDF4 (stromal cell derived factor 4): involved in, IBA

Genes annotated directly: involved in, IEA (4):
PPP3CB RAB3A SYN2 TSPAN18

Further genes annotated to more specific terms (14):
- CADPS (calcium dependent secretion activator)
- CADPS2 (calcium dependent secretion activator 2)
- DOC2B (double C2 domain beta)
- F1SP87
- MYH9 (myosin heavy chain 9)
- RIMS1 (regulating synaptic membrane exocytosis 1)
- STXBP1 (syntaxin binding protein 1)
- STXBP2 (syntaxin binding protein 2)
- STXBP3 (syntaxin binding protein 3)
- SYT1 (synaptotagmin 1)
- SYT7 (synaptotagmin 7)
- UNC13A (unc-13 homolog A)
- UNC13C (unc-13 homolog C)
- ZP4 (zona pellucida glycoprotein 4)
